Set: Abnormal Hair Follicle Morphology MP:0000377
Species: Mus musculus
Database: Enrichr library MGI Mammalian Phenotype Level 4 2024
Set type: genes associated with a phenotype
Resource: http://www.informatics.jax.org/

Genes (64):
Lef1 Brca1 Oat Igf1r Fig4 Edar Fgf10 Egfr Adam17 Itgb6 Twist2 Cux1 Ctsl Chuk Ercc2 Sharpin Bmp7 Enpp1 Mitf Acp2 Krt75 Tgfa Trps1 Plcd1 Ahr
Krt25 Asl Fgfr2 Zdhhc21 Tm9sf4 Krt71 Acer1 Gata3 Spink5 Prickle1 Foxn1 Cd34 Ksr1 Cbs Xpc C8ORF44-SGK3 Sox18 Grhl1 Zmpste24 Ass1 Mysm1 Hr Rhbdf2 Scd1 Cst6
Dsg3 Mir205 Adamts2 Far2 Elovl3 Cdsn Cers4 Tmprss6 Krt17 Dsg4 Prss8 Zdhhc13 Lmna Shh
